TMEM204 (Homo sapiens): relations recorded in MSigDB transcription factor motif sets

TMEM204 has its expression controlled by ETS1; ETS2; FOXO4; HAND1; NR3C1; SPI1.